protein localization to microtubule
Candida dubliniensis CD36, Gene Ontology annotations

A process in which a protein is transported to, or maintained at, a microtubule.

Identifier: GO:0035372
Synonyms: protein localisation to microtubule
Parent terms: is a protein localization to microtubule cytoskeleton
Child terms with annotated genes: protein localization to microtubule end (1); protein localization to cytoplasmic microtubule (1)
Aspect: biological process
Evidence codes: IEA electronic annotation

Genes annotated directly (1):
- CD36_10560 (microtubule-binding protein): acts upstream of or within, IEA

Further genes annotated to more specific terms (1):
CD36_87640
